Organism: Homo sapiens
Source: ChEA3 tissue library, endocrine glands
Content: genes co-expressed with the factor in samples of this tissue

Co-expressed genes (300):
PRR13P2, CFHR4, AC010733.5, ZNF833P, QRSL1P3, AC010132.11, GSTA7P, HMGN1P3, ABCC6P2, FTLP17, IMPG1, GAPDHP63, RP11-471B18.1, MTX1LP, ATP6V1E1P1, PGAM4, SMARCE1P6, FDPSP3, PRSS3P3, RPL23AP41, EI24P2, TRAPPC2P3, RP11-543E8.2, GAPDHP19, CTD-2200P10.1,
RP11-107F6.4, RP11-536C10.1, RP11-430L17.1, UBBP3, ALG1L15P, IGHV7-81, RP11-178D12.2, PHB1P4, RP4-734P14.4, PRDX2P4, TBCAP1, RPS15AP17, AC074117.13, ABC13-48559800H2.1, RP11-255B23.1, FDPSP5, RP11-569A2.2, S100A11P2, PPIAP2, PGAM1P2, AC007386.3, RPS23P9, NPM1P4, HMGN2P36, STRADBP1,
RP13-383K5.4, RP11-62J1.3, NHP2P1, RP11-14K2.1, SERINC4, S100P, SMARCE1P1, RP11-1109M24.14, RPL35AP35, CTB-162E12.1, ATP5MC2P1, RP11-84O12.2, RP11-373E16.1, HNRNPKP2, CHCHD2P7, RP11-415K20.1, RP11-369G6.2, RP11-81A1.3, RPL29P28, AC003080.4, PINX1, MTCO1P45, TUBB4BP3, AC009948.7, ELOBP2,
AC021016.7, AC016734.2, CSTA, RP11-137N23.1, MUC5AC, PRDX3P1, CAMK1G, RPL35P1, MIX23P3, LRRC37A13P, RP11-296P7.4, TGM3, AC104532.2, CTD-2194F4.2, RPL29P14, HMGN1P35, SLC25A5P3, RP11-183G22.1, HSPE1P6, ARF4P1, AC140076.1, RP11-736N17.11, SPAG4, ANKRD31, RP11-766H1.1,
RPS10P5, RPL7P26, RPL18P13, TUBB8P9, ZSCAN16, PEX11G, RP11-832N8.1, RPL5P28, RP1-292B18.1, RP11-327P2.7, BCRP1, RP11-512M8.5, RP11-436J20.1, FTCD, RPL19P21, RHEBP1, RP11-449L13.2, RP11-247I13.3, DCLRE1B, GSTA12P, RPL3P8, GAPDHP2, RPL36AP51, RP11-514P8.7, RBBP4P5,
EEF1A1P34, TPT1P9, CHCHD2P2, C16orf86, RPS18P13, FOXP3, ABCC6P1, RPL3P3, EEF1A1P1, RP11-79L9.2, GAPDHP21, RP11-771F20.1, RPS10P14, RP11-630I5.1, RP4-575N6.2, RP13-585F24.1, RP11-133N21.7, GAPDHP23, RBBP4P1, ZNF416, RBBP4P4, ATP5MC2P4, TMX2-CTNND1, RPL32P29, RP11-79D8.2,
DUSP26, GCNA, CHCHD2P8, OR7E59P, RPSAP61, TUBB2B, RPS15AP1, RP11-941H19.2, SNRPD2P1, RPL31P28, RGS22, EEF1A1P17, FAM229B, ATP5MGP3, RP11-115A15.2, RPL23AP58, RPS2P55, TUBB2BP1, ECE2, SLX9, ATP5F1BP1, GAPDHP64, ABCC11, TOMM22, AKR1B1P4,
MYL6P5, SULT2B1, RPL5P24, CDK20, RP11-346C16.4, GAPDHP61, RPL13P6, RPL4P1, TUFMP1, CTD-3214H19.4, RP11-190C22.1, RP11-92K2.2, FAM89A, CTD-2501B8.5, MSRB1, RPL5P23, RP11-889L3.4, WDR83, RMDN3, CLEC4GP1, RP11-79E3.1, INTS4, ATP5MF-PTCD1, RPL17P50, POMGNT2,
LLNLR-285B5.1, H2AZP1, GAPDHP38, RPL13AP3, AKR1B1P2, RPL18AP16, RANP1, CTD-2267D19.4, FTH1P7, IFT46, AC084219.2, PRR13P5, RP3-393P12.1, ANO7, RPL21P43, RPL10AP2, AVPI1, RPL5P3, EEF1DP1, GOT2P3, RP11-329A14.1, HSPA8P1, RPS3AP41, RP11-153M3.1, RP11-367G18.2,
GAPDHP40, RP11-120J4.1, HSPB1P2, LRRC43, RP11-264F23.1, RPS7P11, RP11-24H1.1, RPSAP3, RPL32P9, RPLP1P11, RPL17P33, EEF1A1P30, RPL5P29, RPS3AP49, RP11-144L1.8, RPL21P39, RP11-204K16.1, TRIM61, NMRK2, SUV39H2, RAB6C-AS1, ELOVL3, RPS17P5, RPL4P5, MMP24,
TRAPPC2L, RPS26P13, TPI1P2, ADCK5, THAP1, AC004556.1, FBXL15, PPIAP13, STX4, FKBP1C, DDX28, RPSAP5, ACOT7, KASH5, FAAP100, HSPD1P5, H3-5, RP11-401L13.4, CDH26, MT1A, RP4-706A16.3, KAT5, ARFIP1, DHRS11, RP11-391L3.5,
RABEPK, C22orf23, ATP6V0B, MTFP1, PPOX, MAPK7, RPS3AP26, RP11-824M15.3, HSPD1P1, KCNRG, PAH, XXYAC-YRM2136_A.2, RPL7AP4, PPP1R1C, RPL7P2, RP1-199J3.5, DHX38, NTHL1, RUVBL2, CCDC71, RP11-490H24.5, TCEAL7, WFDC3, RP11-69L16.5, ELAVL2

Transcription factor: ZNF222 (zinc finger protein 222)
